Disease: benign recurrent intrahepatic cholestasis 2
Species: Rattus norvegicus
Database: Rat Genome Database disease ontology annotations
Description: A benign recurrent intrahepatic cholestasis characterized by autosomal recessive inheritance that has material basis in mutation in the ABCB11 gene on chromosome 2q31.
Identifier: DOID:0070232
Synonyms: benign recurrent intrahepatic cholestasis 2 (BRIC2); benign recurrent intrahepatic cholestasis type 2; BRIC2; BRIC type 2
Parent terms: is a autosomal recessive disease; is a benign recurrent intrahepatic cholestasis
Evidence codes: ISO sequence orthology

Genes annotated directly (1):
- Abcb11 (ATP binding cassette subfamily B member 11): ISO from OMIM; ISO from ClinVar PMID:10579978
